PMC3573965-1471-2407-12-422-S1.pdf-16-MYCL1 MYCL
Homo sapiens, Enrichr library Rummagene transcription factors

Study: PMC3573965
Set type: gene sets mined from supplementary tables of open-access papers
Resource: https://rummagene.com/

Genes (38):
ADAMTS20, ADAMTS5, ANO3, ATG4C, CFAP161, CLRN1, CMBL, CTNNA3, CUL3, CXXC1, DDX10, EFEMP1, FBXW11, GFRA1, GRB2, HBS1L, HS3ST4, LTA, LYZL1, LYZL2, MEF2A, MRO, MTPN, NARS2, NFKBIL1,
PARP11, PLPP3, PRNP, RPS29, RRAGC, SGCZ, SORCS1, SPATA17, TMEM106B, TMEM135, TPRG1, TRAM1L1, UROC1
